Organism: Homo sapiens
Source: GenCC gene-disease validity submissions

Genes (1):
- INPP5E (inositol polyphosphate-5-phosphatase E): strong (autosomal recessive, Ambry Genetics); definitive (autosomal recessive, Ambry Genetics); definitive (autosomal recessive, ClinGen) PMID:19668215 PMID:19668216; strong (autosomal recessive, Labcorp Genetics (formerly Invitae)) PMID:156220 PMID:281834; 3 more

Disease: Joubert syndrome 1
Identifier: MONDO:0008944
